# REACTOME_HYALURONAN_METABOLISM

Organism: Mus musculus
Source: MSigDB 2026.2.Mm, Reactome pathways

Hyaluronan metabolism

Members (20):
- Hyal5 (hyaluronoglucosaminidase 5)
- Hyal2 (hyaluronoglucosaminidase 2)
- Hexa (hexosaminidase A)
- Has1 (hyaluronan synthase 1)
- Chp1 (calcineurin-like EF hand protein 1)
- Slc9a1 (solute carrier family 9 (sodium/hydrogen exchanger), member 1)
- Cd44 (CD44 antigen)
- Hexb (hexosaminidase B)
- Hmmr (hyaluronan mediated motility receptor (RHAMM))
- Slc17a5 (solute carrier family 17 (anion/sugar transporter), member 5)
- Gusb (glucuronidase, beta)
- Hyal1 (hyaluronoglucosaminidase 1)
- Has2 (hyaluronan synthase 2)
- Hyal4 (hyaluronoglucosaminidase 4)
- Stab2 (stabilin 2)
- Abcc5 (ATP-binding cassette, sub-family C member 5)
- Has3 (hyaluronan synthase 3)
- Lyve1 (lymphatic vessel endothelial hyaluronan receptor 1)
- Cemip (cell migration inducing protein, hyaluronan binding)
- Hyal3 (hyaluronoglucosaminidase 3)

Exact source: R-MMU-2142845
